# Pias4 (protein inhibitor of activated STAT 4)

Organism: Mus musculus
Source: TFLink, small-scale evidence

Targets (1):
- Ccl20 (C-C motif chemokine ligand 20): inferred by curator [TRRUST]; PMID 29087512, 20054338
